Organism: Homo sapiens
Source: Enrichr library PFOCR Pathways 2023
Set type: genes read from a pathway figure of a published paper
Resource: https://pfocr.wikipathways.org/

Genes (16):
TRAF2 BAD FRK TRA MEN1 LPL ADK ADO DAO C2 LTA STAM CS INA MAK LAT

Gene list: PMC7394371 F3
Study: PMC7394371
